Transcription factor: Morc3 (microrchidia 3)
Species: Mus musculus
Database: TFLink, small- and large-scale evidence

Targets (2392):
1110004F10Rik 1700064H15Rik 1810024B03Rik 2010109A12Rik 2410002F23Rik 2610318N02Rik 2700049A03Rik 2810408A11Rik 4833439L19Rik 4933406P04Rik 9130213A22Rik A530084C06Rik A730071L15Rik A930002H24Rik AA474408 Aamdc Aamp Aanat Aasdh Abca7 Abcg4 Abhd16a Abl2 Acaa2 Acad11
Acadsb Acbd5 Acbd7 Accsl Aco2 Acot13 Acp6 Acrbp Acsf3 Acsl1 Actb Actg1 Actl6a Actn1 Actrt3 Acvr1b Adam17 Adamts1 Adamts8 Adap1 Adck2 Adgrl1 Adgrl2 Adipor2 Adora2b
Adpgk Adprs Adra2b Aebp2 Aen Afdn Afg1l Afmid Agap1 Agap2 Agbl5 Ago1 Ago3 Agpat1 Agrn Ahdc1 Aimp2 Ajuba Ak6 Ak9 Akap1 Akap12 Akirin2 Akr1a1 Akt1s1
Akt2 Akt3 Aldh7a1 Aldoa Alg14 Alg2 Alg3 Alg5 Alkbh1 Alx4 Alyref Amd1 Amfr Amotl2 Ampd2 Amt Anapc1 Anapc10 Anapc13 Anapc2 Ank1 Ankfy1 Ankhd1 Ankle1 Ankrd37
Ankrd63 Ano6 Anp32a Anp32e Anxa2 Ap1ar Ap2a2 Ap3m1 Ap3m2 Ap4m1 Ap5s1 Aph1b Apoe Arf4 Arhgap21 Arhgap26 Arhgap35 Arhgdia Arhgef12 Arhgef2 Arhgef37 Arid1a Arid2 Arid3a Arid4a
Arid4b Arih1 Ark2n Arl1 Arl2 Arl2bp Arl4c Arl5b Arl6ip4 Arl6ip6 Armc6 Armcx5 Arpc1b Arrdc3 Arsg Asah1 Asb15 Asb16 Ascc1 Ascl1 Ash1l Ash2l Asns Asrgl1 Aste1
Asxl2 Atad1 Atad2 Ate1 Atf1 Atf5 Atf7 Atg101 Atg13 Atg3 Atg7 Atic Atn1 Atp13a1 Atp1a1 Atp1b1 Atp2b1 Atp5f1a Atp5f1c Atp5mc3 Atp5pb Atp5pf Atp6v0c Atp6v1a Atp6v1d
Atp6v1g2 Atp6v1h Atpaf1 Atpaf2 Atpsckmt Atraid Atrnl1 Atxn2 Atxn7l2 Atxn7l3 Aurka Auts2 Avpi1 Axin2 B3galt4 B3galt6 B3gnt2 B3gnt7 B4gat1 B9d1 Bad Bag6 Bahd1 Banf1 Banp
Bap1 Batf2 Baz2b Bbc3 Bcat1 Bcat2 Bckdha Bcl11b Bdnf Becn1 Bet1l Bglap3 Bhlhe41 Blcap Bloc1s3 Bmp2k Bmp6 Bmp7 Bmpr2 Bnc2 Bok Bola1 Bola2 Borcs6 Brat1
Brca2 Brd2 Brd4 Brf1 Brix1 Brk1 Brpf1 Brpf3 Brsk1 Bspry Btbd10 Btbd18 Btbd2 Btf3 Btf3l4 Btg1 Btg3 Bud31 Bzw2 C2cd5 Ca2 Cacna1a Cacna1h Cacng2 Cactin
Calm1 Calm2 Calm3 Camk2d Camk2g Camkmt Camsap2 Camta1 Cand1 Canx Cap1 Capns1 Caprin1 Capzb Carf Cars1 Casd1 Castor2 Casz1 Catsper2 Catspere2 Catsperg1 Cavin1 Cbfb Cbln1
Cbx7 Cbx8 Cby1 Ccar1 Ccdc106 Ccdc125 Ccdc148 Ccdc160 Ccdc163 Ccdc171 Ccdc47 Ccdc77 Ccdc82 Ccdc9 Ccdc97 Ccn2 Ccnc Ccnd2 Ccnd3 Ccne1 Ccng2 Ccni Ccnq Ccnt1 Cct5
Cd164 Cd24a Cd55 Cdc123 Cdc20 Cdc40 Cdc42 Cdc42ep4 Cdc42se2 Cdc73 Cdca2 Cdca5 Cdca7 Cdca7l Cdca8 Cdh1 Cdipt Cdiptos Cdk11b Cdk13 Cdk16 Cdk19 Cdk2ap1 Cdk2ap2 Cdk5rap2
Cdk6 Cdkl3 Cdkn2a Cdkn2c Cdkn2d Cebpa Cebpd Cebpzos Cecr2 Cend1 Cenpb Cenpe Cenpn Cenpo Cep44 Cep63 Cep70 Cep83 Cep89 Cep95 Cep97 Cfap97 Chchd1 Chchd4 Chd4
Chek1 Cherp Chmp4c Chmp6 Chn1 Chp1 Chrac1 Chrnb1 Chst14 Chsy1 Chtf8 Chtop Cic Cilk1 Cip2a Cipc Cited2 Clasp1 Clba1 Clk1 Cln6 Clpx Clta Cluh Cmc2
Cmss1 CN725425 Cnbd2 Cnbp Cnih3 Cnih4 Cnn2 Cnnm4 Cnot1 Cnot12 Cnot3 Cnot4 Cnot6l Cnot7 Cnpy1 Cnpy2 Cnpy3 Cnpy4 Cog2 Cog8 Col27a1 Col5a1 Commd1 Commd5 Commd7
Comtd1 Cop1 Cops5 Cops6 Cops7a Coq4 Coro2a Cox11 Cox4i1 Cox5a Cox6c Cox7c Cpne1 Cpsf2 Cpsf3 Cpsf6 Creb3 Crebzf Crip2 Cripto Crlf3 Cry2 Crybg1 Crygn Cryzl1
Csde1 Csnk1g1 Csnk2b Cspp1 Csrnp2 Cstf1 Cstf2t Cstf3 Ctbp1 Ctbp2 Ctcf Ctdp1 Ctdsp1 Ctdspl Ctnna3 Ctnnd1 Ctsa Ctsd Cttn Cul1 Cul4b Cux2 Cwc27 Cxxc4 Cxxc5
Cyb5d1 Cyb5r1 Cycs Cyp39a1 Cyp46a1 Cyrib Cyth2 D2hgdh Dab1 Dap3 Dapk3 Daxx Dazap2 Dbf4 Dbil5 Dbp Dbr1 Dcaf17 Dcaf6 Dcakd Dcdc2a Dclre1a Dcp1b Dcph1 Ddhd2
Ddias Ddit4 Ddx19a Ddx21 Ddx31 Ddx39b Ddx3x Ddx42 Dedd Dennd1a Dennd2a Dennd2b Denr Deptor Derl2 Derpc Dgcr6 Dhodh Dhps Dhrs3 Dhx16 Dhx30 Dhx35 Diaph3 Dido1
Diras2 Dixdc1 Dlc1 Dlg1 Dlgap4 Dlx2 Dmac2 Dmac2l Dmrtb1 Dnaaf1 Dnaaf10 Dnaaf19 Dnaaf6 Dnai4 Dnaja1 Dnajb6 Dnajc14 Dnajc21 Dnase2a Dnmt1 Dnttip1 Dolk Dph3 Dph6 Dph7
Dpp9 Drc8 Dst Dstyk Dtymk Dus2 Dusp1 Dusp18 Dusp28 Dusp4 Dusp6 Dut Dynll1 Dyrk1a Dyrk2 Dzank1 E2f2 E2f3 E2f8 Ebag9 Ecd Ece2 Eci2 Edrf1 Eef1a1
Eef1akmt3 Eef1akmt4 Eef1b2 Eef1d Eef1g Efcab11 Efcab14 Efna5 Efnb2 Efr3a Eftud2 Egln1 Egr3 Ehd1 Ehmt2 Eif1ad Eif2a Eif2s1 Eif3b Eif3d Eif4a2 Eif4e3 Eif4enif1 Eif4g2 Eif5
Eif5a Eif5b Elf1 Elk4 Eloc Elovl6 Emc8 Eme1 Emp2 Emsy En1 Enc1 Enkd1 Entr1 Entrep3 Eny2 Ep400 Epc1 Epha2 Ephb2 Ephb4 Epop Eprs1 Erbb3 Erbin
Ercc4 Ermp1 Erp29 Esf1 Esr2 Esrp2 Esrra Etf1 Etfa Etnk1 Etv4 Etv5 Etv6 Ewsr1 Exd1 Exo1 Exoc5 Exoc8 Exosc5 Exosc7 Exosc8 Ext1 Eya4 Ezr F3
Faap100 Faap24 Fads2 Fads6 Fam110b Fam149b Fam162a Fam184b Fam187b Fam193a Fam216a Fam221a Fam227a Fam53b Fam72a Fam8a1 Farp1 Fars2 Farsa Farsb Fastk Fat1 Fbl Fblim1 Fbxl12
Fbxl14 Fbxl19 Fbxo15 Fbxo21 Fbxo22 Fbxo24 Fbxo36 Fbxo42 Fbxo5 Fbxo8 Fbxw4 Fbxw9 Fdxacb1 Fem1b Ferry3 Fgf2 Fgfr1op2 Fgfr2 Fgfr3 Fibp Ficd Fig4 Fignl1 Fis1 Fiz1
Fkbp15 Fkbp4 Fkbp6 Flcn Flywch1 Fmc1 Fndc3b Fnip1 Fos Fosl2 Foxa2 Foxd2 Foxj3 Foxk2 Foxl2 Foxo4 Foxp1 Foxp4 Foxred1 Fpgs Frem3 Frg2f1 Frmd6 Frs3 Fscn1
Ftl1 Ftsj3 Fut9 Fyn Fzd2 Fzd7 G3bp2 G6pdx Gabarap Gabarapl2 Gabbr1 Gabpa Gabpb1 Gabpb2 Gadd45b Gadd45gip1 Gak Gale Galk2 Galnt1 Galnt2 Galt Gapdh Gar1 Gart
Gata3 Gatad2a Gatad2b Gdf6 Gdf9 Gdi2 Gemin2 Get3 Get4 Gfpt2 Gfus Gga1 Gga2 Gga3 Ggact Ggn Gid8 Gins3 Gipc2 Gja1 Gjb3 Gli1 Gli2 Glrx5 Glul
Gm10941 Gm11175 Gm20696 Gm21981 Gm27021 Gm28036 Gm28047 Gm28051 Gm29427 Gm37988 Gm42878 Gm5475 Gm6871 Gm7008 Gm9945 Gmeb1 Gmfb Gmnn Gnai2 Gnb1 Gnptab Golga3 Golt1b Gon7 Gorab
Gosr2 Gpaa1 Gpalpp1 Gpank1 Gpatch4 Gpbp1l1 Gpc5 Gpc6 Gpd2 Gpi1 Gpr137 Gpr160 Gpr162 Gpr19 Gprasp1 Gprin2 Gpt2 Gpx4 Gramd1a Gramd1b Grcc10 Grhl2 Gripap1 Grk4 Grpel2
Gse1 Gsk3b Gspt1 Gsta4 Gstcd Gstm7 Gstp1 Gstt2 Gstz1 Gsx1 Gtf2a1 Gtf2f1 Gtf2h1 Gtf2i Gtf2ird1 Gtf2ird2 Gtf3c4 Gtf3c6 Gtpbp6 H13 H1f1 H2-K1 H2ac11 H2ac12 H2ac13
H2ac18 H2ac22 H2ac23 H2ac4 H2ac6 H2ac7 H2ac8 H2ax H2az1 H2bc21 H2bc3 H2bc4 H2bc7 H2bc9 H3c1 H3c2 H4c1 Hacl2 Hadha Hadhb Hap1 Harbi1 Has3 Haus2 Haus4
Haus6 Haus8 Hdac4 Hdgf Hectd1 Hells Helt Hes1 Hexa Hexim2 Higd2a Hikeshi Hipk2 Hipk3 Hira Hirip3 Hist1h2ap Hivep1 Hivep2 Hlcs Hlx Hmbox1 Hmces Hmg20b Hmga2
Hmgb1 Hmgb2 Hmgn2 Hmgxb3 Hmgxb4 Hmmr Hnrnpa0 Hnrnpa3 Hnrnpd Hnrnpdl Hnrnph1 Hnrnph3 Hnrnpk Hnrnpr Hnrnpu Hook2 Hoxa4 Hoxd8 Hpf1 Hps3 Hps5 Hrk Hs2st1 Hsf2bp Hsp90aa1
Hsp90ab1 Hspa13 Hspa4l Hspa5 Hspa8 Hspa9 Hspd1 Hspg2 Htr1b Huwe1 Hyal2 Hyou1 Iba57 Icam1 Ice1 Id4 Ier5l Ifi30 Ifngr1 Ift20 Ift70a1 Ift80 Igf2bp1 Igf2bp3 Igf2r
Ikbkg Il4i1 Immp2l Immt Impa2 Inafm2 Ing1 Ing2 Ing3 Inhbb Ino80 Ino80b Ino80e Inpp5f Insyn1 Ints12 Ints13 Ints2 Ints4 Ints7 Ints9 Ipo13 Ipo4 Ipo9 Iqank1
Iqcg Irf2 Irf2bp1 Irf2bp2 Irf2bpl Irs2 Irx4 Irx6 Iscu Ism2 Itgb1 Itgb1bp1 Itgb3bp Itpk1 Itpka Itprip Itsn1 Ivns1abp Jade1 Jade2 Jag1 Jag2 Jagn1 Jarid2 Jkamp
Jrk Jun Junb Kansl1 Kat7 Katnip Kbtbd6 Kcmf1 Kcnab2 Kcnb1 Kcng1 Kcng2 Kcnj12 Kcnj4 Kcnn2 Kctd15 Kctd21 Kctd9 Kdm2b Kdm3a Kdm3b Kdm4b Kdm4c Kdm5a Kdm5c
Keap1 Khsrp Kif11 Kif13a Kif21b Kif26b Kifc3 Kin Kirrel1 Klc4 Klf16 Klf2 Klf3 Klf4 Klf7 Klhdc4 Klhl28 Klk1 Kmt2a Kmt2d Kmt5a Kpna2 Kpna6 Kpnb1 Kptn
Krtcap3 Ksr2 L1td1 L3hypdh Lactb2 Lamtor2 Lamtor3 Large1 Lbhd1 Lcor Lcorl Ldha Ldlr Lef1 Lemd1 Lemd2 Lemd3 Leng8 Letm2 Lgalsl Lhx1 Lhx4 Lias Lifr Limk2
Lin28a Lmna Lmx1a Lnpk Lonp1 Lpcat1 Lrch4 Lrp1 Lrp2 Lrp6 Lrrc24 Lrrc27 Lrrc40 Lrrc41 Lrrc56 Lrrc57 Lrrc8a Lrrc8d Lrsam1 Lsm11 Lsm14a Lsm2 Lsr Luc7l Lyn
Lypla1 Lyrm4 Lztfl1 Maco1 Madd Mael Mageb3 Magi2 Maip1 Mak16 Man1a2 Man2b2 Man2c1 Manf Mansc1 Map1lc3b Map2k2 Map3k1 Map3k11 Map3k2 Map3k7 Map4 Map4k4 Map4k5 Map7d1
Mapk8ip2 Mapkapk5 Marcksl1 Marf1 Mars1 Mars2 Maskbp3 Mastl Mat2a Mat2b Matr3 Mbd5 Mblac2 Mboat7 Mbtd1 Mbtps2 Mcl1 Mcm10 Mcm7 Mcts1 Mcts2 Mdga1 Mdh2 Mdk Mdm2
Med19 Med22 Med26 Meis2 Memo1 Mest Mettl1 Mettl13 Mettl17 Mettl5 Mettl8 Mex3a Mff Mfsd11 Mgat4b Mia2 Micu2 Mid1 Mideas Midn Mier1 Miga1 Mink1 Mis12 Mis18bp1
Mitd1 Mkks Mkrn3 Mllt10 Mllt3 Mllt6 Mmaa Mmadhc Mme Mmgt2 Mmp14 Mmp17 Mn1 Mndal Mnmip1 Mob1b Mob3c Morc2a Morf4l1 Morf4l2 Mov10 Mpc2 Mpdu1 Mpg Mpnd
Mpzl3 Mre11a Mrfap1 Mrm1 Mrm2 Mrpl1 Mrpl11 Mrpl14 Mrpl15 Mrpl17 Mrpl2 Mrpl27 Mrpl3 Mrpl30 Mrpl46 Mrpl48 Mrpl49 Mrpl55 Mrpl57 Mrps10 Mrps11 Mrps18c Mrps23 Mrps35 Mrps5
Mrps7 Msantd2 Msantd3 Msh3 Msh4 Msh6 Msi2 Mta2 Mtcl1 Mterf3 Mtf1 Mtf2 Mthfd1l Mtmr4 Mtnap1 Mtss1 Mttp Mtus1 Mtx1 Mus81 Mxi1 Mybbp1a Mycn Myl12a Myl4
Myl6b Mylpf Myo10 Myo19 Myo9b Mzf1 Mzt1 Naa16 Naa38 Naa50 Nabp1 Naf1 Nanog Nbn Ncam1 Ncaph2 Nck2 Nckap5l Ncoa4 Ncor2 Ndor1 Ndrg3 Ndufa13 Ndufa5 Ndufa7
Ndufa9 Ndufab1 Ndufaf4 Ndufaf5 Ndufb2 Ndufs1 Ndufs2 Ndufs7 Nectin1 Nedd1 Nedd4 Nek11 Nek8 Nelfcd Nell2 Neurl2 Neurl4 Nfatc4 Nfe2l1 Nfe2l2 Nfkb2 Nfkbiz Nfs1 Nfx1 Nfxl1
Nhlrc2 Nid2 Nifk Nipbl Nkap Nkiras2 Nlgn2 Nmt1 Nnat Noc2l Nol12 Nol4l Nol6 Nolc1 Nop10 Nop56 Nop58 Notum Nphp4 Npm1 Nptx2 Npy Nr1h2 Nr2c2 Nr2f1
Nr2f2 Nr2f6 Nrf1 Nrg2 Nrip1 Nrn1 Nrxn2 Nrxn3 Nsmce3 Nsmce4a Nsun2 Nsun6 Nt5m Ntan1 Nthl1 Ntmt1 Ntrk2 Nub1 Nucks1 Nudc Nudcd1 Nudcd2 Nudt1 Nudt19 Nudt3
Nudt5 Nufip2 Nup188 Nup35 Nup62cl Nvl Nxph1 Oard1 Oaz1 Ociad1 Odad1 Odad4 Odf2 Ofd1 Ogdh Orc4 Orc5 Ormdl2 Osbpl1a Oser1 Ostc Otub2 Otud4 Ovca2 Oxnad1
P2rx5 P4hb Pa2g4 Pabir1 Pabpc1 Pabpc4 Pacrgl Pafah1b1 Pagr1b Pak1ip1 Pak4 Pakap Pan2 Papola Pard3 Parl Parp3 Pate2 Patz1 Pawr Pax3 Pax6 Pax7 Pax9 Pbdc1
Pbk Pbld1 Pbld2 Pbrm1 Pbx3 Pcbp1 Pcbp3 Pcdh1 Pcif1 Pcmtd1 Pcna Pcnx3 Pcsk5 Pcyox1 Pcyt1a Pdap1 Pde12 Pde7a Pde9a Pdf Pdgfa Pdgfc Pdhb Pdia3 Pdk1
Pds5a Pdss1 Peds1 Perp Pex11a Pex11b Pex13 Pfdn4 Pfkfb2 Pfkfb3 Pfkm Pfn1 Pgam1 Pgap2 Pgd Pgls Phactr4 Phf12 Phf13 Phf21a Phf21b Phf23 Phf5a Phf7 Phf8
Phlda3 Phospho1 Phrf1 Phtf2 Pi4k2a Piga Pigl Pigo Pigp Pigq Pih1d1 Pih1d2 Pik3c2a Pim2 Pip4k2b Pip4p1 Pitpnb Pitpnc1 Pitx2 Pkia Pkn3 Pknox1 Pkp4 Plagl1 Plcg2
Plekha2 Plekha4 Plekha7 Plekhf2 Plekhg2 Plekhh3 Plekhj1 Plekhm3 Plod2 Plxdc2 Plxnb1 Pmaip1 Pmf1 Pmm1 Pms2 Pmvk Pnkd Pno1 Pnpla1 Pnrc2 Podn Podxl Podxl2 Poglut1 Pold2
Pold3 Pole Pole4 Polg Polk Polm Polr1a Polr1b Polr1c Polr1d Polr1g Polr2a Polr2i Polr2m Polr3a Polr3d Polr3f Polr3g Polrmt Pom121 Pop4 Pop5 Pou2f1 Ppat Ppcs
Ppfia3 Ppfibp1 Ppia Ppid Ppie Ppig Ppil1 Ppm1a Ppm1d Ppm1g Ppm1l Ppp1cc Ppp1r10 Ppp1r13l Ppp1r14b Ppp1r15a Ppp1r15b Ppp1r3f Ppp2r3c Ppp2r5b Ppp4r3b Ppwd1 Pradc1 Prcp Prdm10
Prdm6 Prdx5 Prelid1 Prepl Prickle1 Prickle4 Prkacb Prkag1 Prkar2b Prkdc Prkx Prmt7 Prmt8 Prorp Prorsd1 Prpf38b Prpf40a Prpf40b Prpf6 Prr12 Prr14l Prrc2c Prrg2 Prrg4 Prss36
Psen1 Psenen Psip1 Psma7 Psmb3 Psmc1 Psmc5 Psmd1 Psmd11 Psmd13 Psmd3 Psmd9 Psme3 Psmg1 Psmg4 Ptbp1 Ptcd3 Ptch1 Ptch2 Pten Ptges2 Ptges3 Ptov1 Ptp4a1 Ptpn3
Ptprd Ptrhd1 Pts Pum2 Pus10 Pwwp2b Pxdc1 Pxk Pxmp2 Pygo2 Pym1 Qki Qser1 R3hcc1 Rab11b Rab13 Rab24 Rab26 Rab28 Rab33b Rab34 Rab3c Rab3gap2 Rab40c Rab4a
Rab8a Rab8b Rabgap1 Rabgap1l Rabggta Rabl3 Rac1 Rad1 Rad17 Rad51ap1 Rad51c Rad9a Rai1 Rai14 Ralgps2 Raly Ramac Ramacl Ran Ranbp1 Ranbp17 Rap1gds1 Rap2a Rap2c Rara
Rarg Rasal2 Rasd2 Rasef Rassf1 Rassf2 Raver1 Rbak Rbbp4 Rbbp5 Rbck1 Rbfa Rbl1 Rbm12 Rbm12b2 Rbm15b Rbm20 Rbm25 Rbm33 Rbm38 Rbm45 Rbm47 Rbm7 Rbmxl1 Rbpj
Rbpms Rbpms2 Rcbtb1 Rcc1 Rcc2 Rccd1 Rce1 Rcor1 Recql Reep4 Rela Relb Rell1 Relt Repin1 Rere Resf1 Rev1 Rev3l Rex1bd Rexo1 Rfx3 Rfx4 Rfxap Rgl1
Rgl2 Rgs19 Rhbdd3 Rhob Ribc1 Ribc2 Ric8a Rictor Rif1 Rims2 Ripply1 Rlf Rlim Rmi1 Rmnd1 Rmnd5a Rnf145 Rnf151 Rnf167 Rnf20 Rnf24 Rnf39 Rnf4 Rnf44 Rnf5
Rnf7 Rnpc3 Rpa3 Rpl10 Rpl10a Rpl12 Rpl13a Rpl14 Rpl18 Rpl19 Rpl22 Rpl22l1 Rpl26 Rpl27 Rpl27a Rpl28 Rpl3 Rpl30 Rpl32 Rpl34 Rpl35a Rpl5 Rpl7 Rpl7a Rpl9
Rplp0 Rplp2 Rprd2 Rps10 Rps14 Rps15 Rps15a Rps19 Rps2 Rps20 Rps23 Rps27 Rps6ka1 Rps6ka5 Rps9 Rraga Rragc Rreb1 Rrp1 Rrp36 Rsbn1 Rsl24d1 Rsrp1 Rufy2 Rufy3
Rusc1 Rusf1 Rwdd1 Ryk Safb2 Sall2 Sall4 Samd1 Samd13 Sap30l Sapcd2 Sart3 Sat1 Satb1 Satb2 Saysd1 Sbds Sbf2 Scaf1 Scaf11 Scaf8 Scamp1 Scamp3 Scarb1 Schip1
Scnn1g Sco2 Scp2 Scyl3 Sde2 Sdf4 Sdhaf2 Sdk1 Sec61b Sec62 Secisbp2 Selenof Selenoo Sema4c Sema6a Senp1 Sephs1 Septin11 Serac1 Serpine1 Sertad1 Sesn1 Set Setd1b Setd2
Setd6 Setx Sf1 Sf3a2 Sf3a3 Sf3b4 Sfmbt1 Sfr1 Sfswap Sfxn4 Sfxn5 Sgk1 Sgms1 Sgms2 Sgpl1 Sgsm3 Sgtb Sh2b1 Sh2b3 Sh3bp5 Sh3glb1 Shank1 Shb Shc1 Shcbp1l
Shkbp1 Sidt1 Sigmar1 Sin3a Sirt3 Sirt7 Slain2 Slbp Slc10a7 Slc11a2 Slc16a6 Slc16a9 Slc22a21 Slc25a11 Slc25a12 Slc25a23 Slc25a27 Slc25a36 Slc25a38 Slc25a39 Slc25a51 Slc25a53 Slc29a1 Slc2a13 Slc2a3
Slc30a2 Slc35a5 Slc35b1 Slc35e2 Slc38a1 Slc38a2 Slc38a6 Slc39a9 Slc3a2 Slc43a2 Slc44a2 Slc4a3 Slc5a6 Slc60a2b Slc6a16 Slc7a6 Slc7a6os Slc7a7 Slc8b1 Slc9a1 Slpi Sltm Slu7 Slx4ip Smad2
Smad6 Smad7 Smarcc1 Smc1b Smc2 Smchd1 Smg1 Smg5 Smg7 Smim14 Smim30 Smim7 Smndc1 Snai1 Snai3 Snapin Snrnp200 Snrnp35 Snrnp70 Snrpa1 Snu13 Snx11 Snx16 Snx18 Snx4
Socs2 Son Sos2 Sox11 Sox12 Sox8 Sp1 Sp5 Spag7 Spata1 Spdye4b Sphk2 Spink10 Spns1 Spred1 Spred2 Spred3 Sprtn Src Srcap Srd5a1 Srebf1 Srek1ip1 Srgap2 Srp19
Srpra Srr Srrm2 Srsf1 Srsf10 Srsf11 Srsf2 Srsf4 Srsf5 Srxn1 Ss18l1 Ssbp2 Ssbp3 Ssbp4 Ssmem1 Ssna1 Ssr2 Ssu72 St6gal2 Stag1 Stag2 Stam Stam2 Stard7 Stat3
Stc2 Stk11 Stk38 Stmn1 Stn1 Stoml2 Stpg2 Stt3b Stub1 Stx16 Stx4a Stxbp2 Styxl1 Suclg1 Suds3 Sulf1 Sulf2 Sult5a1 Sumf2 Sumo1 Sumo3 Supt16 Supt5 Supv3l1 Susd4
Suz12 Svil Syce1 Syce2 Syk Syncrip Syne2 Sys1 Syt7 Tacc3 Tada3 Taf15 Taf4 Taf6 Taf8 Taf9 Tal1 Tanc1 Tank Taok3 Tarbp2 Tardbp Tatdn3 Tbc1d1 Tbc1d13
Tbc1d14 Tbc1d17 Tbc1d31 Tbc1d7 Tbcb Tbp Tbx15 Tbx2 Tbx20 Tbx3 Tcea2 Tcf12 Tcf25 Tcf7l2 Tcirg1 Tcn2 Tcof1 Tcp11l2 Tcte2 Tdp1 Tdp2 Tdrd3 Tdrp Tead3 Tedc1
Teddm2 Telo2 Tenm3 Tent2 Tent4a Tesc Tex12 Tex14 Tex19.1 Tex264 Tex30 Tfap2c Tfap4 Tfdp1 Tfeb Tfrc Tgif1 Tgif2 Tha1 Thap7 Thbs3 Thoc1 Thrap3 Tigd5 Timcc
Timm10 Timm21 Timm22 Timm9 Tinf2 Tiparp Tiprl Tjp2 Tk1 Tlcd1 Tlcd2 Tle3 Tlk2 Tln1 Tlnrd1 Tm2d2 Tm7sf3 Tm9sf1 Tm9sf2 Tma16 Tmbim4 Tmco1 Tmed1 Tmem107 Tmem116
Tmem125 Tmem129 Tmem131 Tmem132b Tmem167 Tmem167b Tmem175 Tmem178 Tmem198b Tmem203 Tmem209 Tmem222 Tmem229b Tmem25 Tmem38a Tmem42 Tmem43 Tmem44 Tmem51 Tmem63b Tmem64 Tmem79 Tmem9 Tmpo Tmsb10
Tmx2 Tnfrsf21 Tnfrsf22 Tnik Tnk2 Tnpo1 Tnpo2 Tnrc18 Tnrc6c Tob1 Tob2 Tomm22 Top3b Tor1aip1 Tor1aip2 Tor1b Tpgs1 Tpm1 Tpra1 Tpt1 Trappc11 Trappc2 Trappc2b Trappc4 Trib1
Trim2 Trim28 Trim37 Trim41 Trim59 Trim6 Trip12 Trip4 Trmo Trmt10a Trmt112 Trmt13 Trmt2a Trmt44 Trmt5 Trmt9b Trp53 Trp53inp1 Trpm7 Trps1 Trrap Tsacc Tsc1 Tsc2 Tsc22d1
Tsc22d2 Tsc22d4 Tsen34 Tsfm Tsku Tsn Tssc4 Tssk6 Ttc19 Ttc39d Ttc7 Ttc8 Ttll13 Ttll4 Ttll9 Ttyh3 Tuba1b Tubb5 Tubgcp2 Tubgcp3 Tubgcp6 Tut4 Txn1 Txndc12 Txndc9
Txnl1 Txnl4b Tyw1 Tyw5 Tzmp1 U2af1l4 U2af2 U2surp Uap1l1 Uba5 Uba6 Ubald1 Ubap2 Ubap2l Ubb Ubc Ube2d3 Ube2e3 Ube2g1 Ube2i Ube2j1 Ube2k Ube2m Ube2n Ube2q1
Ube2q2 Ube2s Ube3a Ube3d Ubfd1 Ubl5 Ublcp1 Ubqln2 Ubqln4 Ubr1 Ubr2 Ubr5 Ubr7 Ubtd2 Ubxn6 Uchl1 Uggt1 Ugt8a Uhrf1 Uhrf2 Umad1 Umps Unc45a Unc5a Ung
Upf1 Upf2 Upf3a Uqcc4 Uqcc6 Uqcrc2 Uqcrh Uqcrq Usf2 Usf3 Usp1 Usp10 Usp16 Usp19 Usp21 Usp35 Usp37 Usp42 Usp47 Usp48 Usp53 Usp9x Utp14b Utp18 Vangl1
Vangl2 Vars1 Vax2 Vcf1 Vcpkmt Vdac1 Vdac2 Vgll4 Vipas39 Virma Vma22 Vmac Vmp1 Vpreb1a Vps16 Vps26c Vps35 Vps36 Vps37c Vps4b Vps51 Vti1a Wac Wasf1 Wbp11
Wbp4 Wdfy1 Wdhd1 Wdr1 Wdr73 Wdr77 Wdr89 Wdr93 Wfs1 Wipf2 Wls Wnk4 Wnt5a Wrap53 Wtip Wwc2 Wwp2 Xkr5 Xpo1 Xpo6 Xrcc3 Xrcc4 Xrn1 Yars1 Yars2
Yipf3 Yjefn3 Ykt6 Yme1l1 Yod1 Ythdf3 Yy2 Zbtb1 Zbtb14 Zbtb18 Zbtb25 Zbtb35 Zbtb37 Zbtb45 Zbtb7a Zbtb7b Zbtb8a Zbtb8b Zbtb8os Zc3h10 Zc3h3 Zcchc18 Zcchc2 Zdhhc12 Zdhhc16
Zdhhc17 Zdhhc3 Zdhhc6 Zdhhc7 Zdhhc9 Zeb1 Zfat Zfp105 Zfp143 Zfp189 Zfp207 Zfp219 Zfp236 Zfp266 Zfp280d Zfp334 Zfp367 Zfp36l2 Zfp384 Zfp398 Zfp407 Zfp41 Zfp462 Zfp467 Zfp507
Zfp511 Zfp518a Zfp524 Zfp560 Zfp568 Zfp57 Zfp580 Zfp597 Zfp609 Zfp646 Zfp655 Zfp661 Zfp668 Zfp687 Zfp689 Zfp7 Zfp703 Zfp706 Zfp710 Zfp738 Zfp740 Zfp768 Zfp771 Zfp808 Zfp809
Zfp827 Zfp866 Zfp91 Zfp961 Zfpl1 Zfx Zmiz1 Zmym5 Zmynd12 Znhit6 Znrf1 Zranb2 Zranb3 Zrsr2-ps1 Zscan10 Zwilch Zyg11a
